cataract 44
Xenopus laevis, Alliance of Genome Resources disease annotations

A cataract that has material basis in homozygous mutation in the LSS gene on chromosome 21q22.

Identifier: DOID:0110267
Synonyms: congenital cataract-44; CTRCT44; total early-onset cataract
Parent terms: is a autosomal recessive disease; is a cataract
Evidence codes: IEA electronic annotation

Associated genes (1):
- lss.S (lanosterol synthase (2,3-oxidosqualene-lanosterol cyclase) S homeolog): implicated via orthology, IEA based on LSS (Hsa)
